Organism: Mus musculus
Source: Gene Ontology annotations
Aspect: molecular function
Evidence codes: IBA biological aspect of ancestor; IDA direct assay; IEA electronic annotation; IPI physical interaction; ISO sequence orthology; ISS sequence or structural similarity; TAS traceable author statement

Genes annotated directly (24):
- Bax (BCL2-associated X protein): enables, IDA (happens during cellular response to stress) PMID:14752510
- Dnajc2 (DnaJ heat shock protein family (Hsp40) member C2): enables, IEA; IBA; ISO
- Sacs (sacsin): enables, IBA; ISO
- Ttc4 (tetratricopeptide repeat domain 4): enables, IBA
- Cdk1 (cyclin dependent kinase 1): enables, IPI with Hspa2 (has input Hspa2) PMID:9247342
- Pacrg (PARK2 co-regulated): enables, IBA; IEA; ISO
- Cyp2e1 (cytochrome P450, family 2, subfamily e, polypeptide 1): enables, ISS; ISO
- Cyp1a1 (cytochrome P450, family 1, subfamily a, polypeptide 1): enables, ISS; ISO; IEA
- Dnajc18 (DnaJ heat shock protein family (Hsp40) member C18): enables, IBA
- Stub1 (STIP1 homology and U-Box containing protein 1): enables, TAS PMID:16307917; IEA; ISO; ISS PMID:10330192
- Dnajb2 (DnaJ heat shock protein family (Hsp40) member B2): enables, IEA; ISS; IBA; ISO
- St13 (suppression of tumorigenicity 13): enables, IBA; ISO
- Bag6 (BCL2-associated athanogene 6): enables, IPI with Hspa2 PMID:18678708
- Dnaja1 (DnaJ heat shock protein family (Hsp40) member A1): enables, IEA; ISS; ISO
- Dnajb1 (DnaJ heat shock protein family (Hsp40) member B1): enables, IBA; IEA; ISO
- Rnf207 (ring finger protein 207): enables, IEA; IBA; ISO
- Hikeshi (heat shock protein nuclear import factor): enables, ISS; IBA; IEA; ISO
- Nup62 (nucleoporin 62): enables, IDA (occurs in connective tissue cell) PMID:19581287
- Ppid (peptidylprolyl isomerase D (cyclophilin D)): enables, ISS
- Dnajb12 (DnaJ heat shock protein family (Hsp40) member B12): enables, IBA; ISO
- Dnajb14 (DnaJ heat shock protein family (Hsp40) member B14): enables, IBA; IEA; ISO
- Dnajb9 (DnaJ heat shock protein family (Hsp40) member B9): enables, IPI with Hspa5 PMID:11836248
- Cd24a (CD24a antigen): enables, IDA PMID:19264983
- Cyp27a1 (cytochrome P450, family 27, subfamily a, polypeptide 1): enables, ISS; ISO

Genes annotated directly: enables, ISO; IEA (5):
Creb1, Ppp5c, Sgtb, Stau2, Tfrc

Genes annotated directly: enables, ISO (13):
Nr3c1, Dmp1, Tsc1, Tsacc, Nod2, Fkbp1a, Ago2, Fgf1, Stip1, Cdkn1b, Cyp2b10, Snca, Dnaja3

Genes annotated directly: enables, IEA; ISO (15):
- Dnajc10 (DnaJ heat shock protein family (Hsp40) member C10)
- Dnajc8 (DnaJ heat shock protein family (Hsp40) member C8)
- Dnlz (DNL-type zinc finger)
- Ern1 (endoplasmic reticulum to nucleus signalling 1)
- Ficd (FIC domain containing)
- Gpr37 (G protein-coupled receptor 37)
- Hdac8 (histone deacetylase 8)
- Iqcg (IQ motif containing G)
- Mettl21a (methyltransferase 21A, HSPA lysine)
- Mvd (mevalonate (diphospho) decarboxylase)
- Pglyrp1 (peptidoglycan recognition protein 1)
- Ppef2 (protein phosphatase, EF hand calcium-binding domain 2)
- Prkn (parkin RBR E3 ubiquitin protein ligase)
- Rps3 (ribosomal protein S3)
- Spn (sialophorin)

Genes annotated directly: enables, IEA (7):
- 4930503B20Rik
- Dnaja2 (DnaJ heat shock protein family (Hsp40) member A2)
- Dnaja4 (DnaJ heat shock protein family (Hsp40) member A4)
- Dnajb3 (DnaJ heat shock protein family (Hsp40) member B3)
- Dnajb6 (DnaJ heat shock protein family (Hsp40) member B6)
- Dnajb7 (DnaJ heat shock protein family (Hsp40) member B7)
- Dnajb8 (DnaJ heat shock protein family (Hsp40) member B8)

GO term: Hsp70 protein binding
Binding to a Hsp70 protein, heat shock proteins around 70kDa in size.
Identifier: GO:0030544
Parent terms: is a heat shock protein binding; is a protein-folding chaperone binding
